Cell type: Regulatory T(Treg) cell, Small intestine
Species: Mus musculus
Database: CellMarker 2.0
Cell Ontology: CL:0000815
Papers: Stepwise chromatin and transcriptional acquisition of an intraepithelial lymphocyte program. Nature immunology 2021 (PMID 33686285)
Tissue: Small intestine
Condition: normal

Marker genes (5):
- Areg (amphiregulin): experiment (PMID 33686285)
- Cd83 (CD83 antigen): experiment (PMID 33686285)
- Foxp3 (forkhead box P3): experiment (PMID 33686285)
- Il10 (interleukin 10): experiment (PMID 33686285)
- Il2ra (interleukin 2 receptor, alpha chain): experiment (PMID 33686285)
